Organism: Homo sapiens
Source: Harmonizome dataset DisGeNET Gene-Disease Associations
Set type: disease
Association: gene-disease associations curated from genetic association studies
Measurement: genetic association by data aggregation from genome-wide association and other genetic association studies

Genes (33):
AFP, BCL10, BRAF, CD163, CD274, CD44, CLSTN1, CSH1, CSH2, CXCL12, DDX4, DKK3, EGF, EGFR, ERBB2, ESR1, FGFR1, ITPRID2, KIT, MAGEA1, MAGED4, MAGED4B, MIB1, MKI67, MYOZ2,
SLAMF7, SMUG1, SOX2, TCF7L1, TET1, TGFA, TP53, TRIM44

Set: Nongerminomatous Germ Cell Tumor
Link: https://www.disgenet.org/browser/0/1/0/C1266158
